microRNA set: RNA binding
Species: Mus musculus
Database: miEAA, miRPathDB GO Molecular function mature

microRNAs (11):
mmu-miR-100-3p, mmu-miR-1839-5p, mmu-miR-1946b, mmu-miR-196a-5p, mmu-miR-196b-5p, mmu-miR-3080-3p, mmu-miR-3092-3p, mmu-miR-331-5p, mmu-miR-532-5p, mmu-miR-654-5p, mmu-miR-7085-3p
